# DLIT_142, allen brain

Organism: Homo sapiens
Source: Human Reference Atlas ASCT+B tables
Organ: allen brain
References: Siletti, Kimberly et al. 2022. "Transcriptomic diversity of cell types across the adult human brain." bioRxiv. https://doi.org/10.1101/2022.10.12.511898; https://doi.org/10.1101/2022.10.12.511898

Gene markers (3):
CTC-535M15.2, CTD-2195H9.1, THEMIS

Located in: cerebral cortex
